# GOBP_DESMOSOME_ORGANIZATION

Organism: Homo sapiens
Source: MSigDB 2026.2.Hs, GO biological process

desmosome organization

Members (11):
- CDH1 (cadherin 1)
- DSC1 (desmocollin 1)
- DSG2 (desmoglein 2)
- DSG3 (desmoglein 3)
- DSP (desmoplakin)
- JUP (junction plakoglobin)
- PKP1 (plakophilin 1)
- PKP2 (plakophilin 2)
- PKP3 (plakophilin 3)
- PRKCA (protein kinase C alpha)
- SNAI2 (snail family transcriptional repressor 2)

Exact source: GO:0002934
